Organism: Homo sapiens
Source: Enrichr library DisGeNET
Set type: genes associated with a disease
Resource: https://www.disgenet.org

Genes (9):
MECP2, GALC, ERBB4, HYCC1, TWNK, ADAR, POPDC1, AP4S1, VAC14

Gene set: Loss of ability to walk
